DLX5 (distal-less homeobox 5)
Homo sapiens, ChEA3 tissue library, muscle

Content: genes co-expressed with the factor in samples of this tissue

Co-expressed genes (300):
HOXB8 RHOV HOXB9 ACD HOXB6 SFN CTB-60B18.6 KRT17 CGB8 C9orf40 CTB-60B18.15 SOX15 SNRPA NRM LYPD3 CGB2 MAD2L2 HOXA1 CGB5 PKP3 KRT16P3 KRT16P2 F12 PTGES3 KRT14
NTF6B TAGLN2 KRT16P5 HDAC3 HMX1 NKD2 FAM89A SH2D2A ARL6IP6 KRT16P6 LLNLF-136C3.1 MCHR1 SNX33P1 THOC3 LRRC75B ODAPH C18orf54 IGKV1OR-3 CPOX BAIAP2L1 ACTG1 PTBP1 FOXQ1 FANCG MEN1
KDF1 MBD3L4 CTB-60B18.17 MELK FBL FN3KRP STAMBP KRT16P1 SF3A2 CGB3 TUBB2B TRIM29 DUSP9 SLC7A3 TCF19 HOXB5 PKMYT1 NPW CDX2 LEF1 IER2 RP11-432M8.7 LEMD1 RNASEH2A TP73
EDARADD ASIC2 EIF4A1P2 ATF3 ARHGEF19 POLDIP3 HNRNPA1 FEN1 RBBP8NL RAD54L KLHL17 HOXD11 CDK1 ZIC3 PLD2 CHTF18 CDT1 BARX1 EFNA3 MESP2 CLDN4 NCAPG2 WRAP73 DCLRE1B SV2A
CDCA7 RPA1 RP11-423H2.1 BBC3 DUOXA1 RUSC1 RAC1 FNDC11 SPINK6 CDK5R2 FOXF1 MIS18A ISL2 RMI2 KRT16P4 TFDP1 NUAK2 FOXA3 ADISSP ACTB GEMIN4 CCDC74B LMX1B SEMA3F RFLNB
RAD51 PITX1 ASF1B NUDT10 SULT4A1 ODAD3 PRIM1 ZNF581 TMEM9 SNRPB CENPH PRPF19 SLC39A1 ZIC2 NECTIN4 RFC2 HOXD13 RNF26 CDK2 DTL TFAP2A TMEM54 RASGEF1A BTBD2 RP11-295P22.2
PTK7 TLX1 OR7E91P WNT10B NEIL3 ENTREP3 CBX1 GNL1 RRM2 SP6 GALK1 EMD UNC119B CMTM8 UBE2I BACC1 POLA2 CDCA5 ATP12A CTD-2318O12.1 CDC45 SRSF9 CD274 SP9 CDH24
ARF5 RPS2 FANCA RP11-798K23.5 GATA3 TMEM244 RFC3 SHISA5 SDC1 HAUS7 CSRNP1 RP11-185O21.1 CNFN TIMELESS EIF2AK1 ARF1 SIGMAR1 MRGBP NKX3-2 PRELID1P1 DUT CREB3L1 TEX14BP CDKN2A KRT16
TVP23C-CDRT4 PLAC1 POC1A KXD1 CCDC184 DNMT3B CDC6 TFAP2C AGBL5 HMG20B GRIN3B SHKBP1 RUMY2 IGKV1OR9-2 RUNX3 NHSL3 TK1 TOP1MT WDR54 PCSK4 RNPEP NTF6G DLG4 KCNK5 TRABD
TTLL12 ABT1 PROK1 RUMY4 FOXG1 ZWINT KRT6A KIFC1 EXO1 URAD POGLUT3 PRRX2 SSRP1 NTF6A HMGA1P1 MCM2 TEX13B KIF5C HPRT1 GABRD TBX4 AHCYL1 MOSPD3 NEMP1 MCM4
MTFR2 RGS19 ADRA2C NAGA RP11-577H5.5 KRT6C SMARCD1 RRM1 BTG3 KDELR1 FANCI TYMS ARHGDIA PRR14 EML3 PRPS2 GPRIN1 RHBDL3 MCM10 AC010740.1 MZT1 CTD-2021A8.2 SMARCB1 MCM6 RUMY1
SLC25A1 RPS4X RECQL4 FOXD1 KRT6B TUBG1 XRCC1 POLD1 STRA6 RPSA COL17A1 ZBED2 ZDHHC18 PCNA MAPK7 MCM5 RAVER1 IGFL2 GJB5 APH1A RPL7A CNOT8 SRRM3 RP11-109L13.1 MGME1
